GO term: branched-chain amino acid:sodium symporter activity
Species: Danio rerio
Database: Gene Ontology annotations
Description: Enables the transfer of a solute or solutes from one side of a membrane to the other according to the reaction: branched-chain amino acid(out) + cation(out) = branched-chain amino acid(in) + cation(in).
Identifier: GO:0015657
Parent terms: is a organic acid:sodium symporter activity; is a branched-chain amino acid transmembrane transporter activity
Aspect: molecular function
Evidence codes: IBA biological aspect of ancestor

Genes annotated directly (1):
- slc6a14 (solute carrier family 6 member 14): enables, IBA
